Glycogenosis, Type IV. Amylopectinosis, Anderson Disease
Rattus norvegicus, SMPDB, Enrichment Map gene sets

Identifier: SMP0000554
Note: members projected from human orthologs

Genes (14):
Agl, Amy2, Gbe1, Gck, Gpi, Gusb, Gys2, Hk2, Pgm1, Pgm2l1, Pygl, Ugdh, Ugp2, Ugt2b34l1
